Organism: Homo sapiens
Source: miEAA, MNDR precursor

microRNAs (13):
- hsa-mir-3137
- hsa-mir-6736
- hsa-mir-137
- hsa-mir-1278
- hsa-mir-6728
- hsa-let-7i
- hsa-mir-451a
- hsa-mir-4665
- hsa-mir-2861
- hsa-mir-7158
- hsa-mir-6070
- hsa-mir-601
- hsa-mir-1228

microRNA set: Malaria
